Organism: Xenopus tropicalis
Source: Alliance of Genome Resources disease annotations
Evidence codes: IEA electronic annotation

Associated genes (1):
- shq1 (SHQ1, H/ACA ribonucleoprotein assembly factor): implicated via orthology, IEA based on SHQ1 (Hsa)

Disease: dystonia 35, childhood-onset
A dystonia characterized by the onset of a dystonic movement disorder in the first year of life that has material basis in compound heterozygous mutation in the SHQ1 gene on chromosome 3p13.
Identifier: DOID:0060955
Synonyms: DYT35
Parent terms: is a autosomal recessive disease; is a dystonia
